Rubinstein-Taybi syndrome
Homo sapiens, Alliance of Genome Resources disease annotations

A syndrome characterized by short stature, moderate to sever intellectual disability, distinctive facial features and broad thumbs and first toes.

Identifier: DOID:1933
Synonyms: broad thumb-hallux syndrome; broad thumbs and great toes, characteristic facies, and impaired intellectual development; broad thumbs and great toes, characteristic facies, and mental retardation; CREBBP-RELATED CONDITION; CREBBP-RELATED DISORDER; RSTS
Parent terms: is a autosomal dominant disease; is a chromosomal deletion syndrome; is a intellectual disability; is a dysostosis; is a Multiple Abnormalities; is a Craniofacial Abnormalities
Evidence codes: IAGP association of genotype and phenotype; IEA electronic annotation

Associated genes (4):
- CREBBP (CREB binding lysine acetyltransferase): implicated via orthology, IEA based on Crebbp (Mmu), nej (Dme) | implicated, IAGP
- EP300 (EP300 lysine acetyltransferase): implicated, IAGP PMID:15706485; IAGP PMID:17220215; IAGP | implicated via orthology, IEA based on nej (Dme)
- NDE1 (nudE neurodevelopment protein 1): implicated via orthology, IEA based on nudE (Dme)
- NDEL1 (nudE neurodevelopment protein 1 like 1): implicated via orthology, IEA based on nudE (Dme)
